Gene list: atpase dependent transmembrane transport complex
Species: Homo sapiens
Database: Harmonizome dataset GO Cellular Component Annotations 2015
Description: A transmembrane protein complex that functions in ATPase dependent active transport across a membrane. (Gene Ontology, GO_0098533)
Link: http://amigo.geneontology.org/amigo/term/GO:0098533
Set type: cellular component

Genes (23):
ABCB8, ATP1A3, ABCF2, ATP1B1, ATP1A2, PLN, ATP1B4, ABCB6, ATP1B3, ATP12A, ATP1A1, ATP4B, ABCA7, ATP1A4, ABCG8, ABCG5, FXYD1, SLC9A1, ABCA2, GM2A, FXYD2, ATP1B2, ABCD4
